# N,N-dimethyltryptamine (DMT)

Organism: Homo sapiens
Source: miEAA, SM2miR mature

microRNAs (4):
- hsa-miR-124-3p
- hsa-miR-18a-5p
- hsa-miR-27b-3p
- hsa-miR-328-3p
